Organism: Canis lupus familiaris
Source: Gene Ontology annotations
Aspect: biological process
Evidence codes: IEA electronic annotation

Genes annotated directly: involved in, IEA (4):
SLC11A1 SLC39A8 SLC11A2 SLC39A2

GO term: cadmium ion transmembrane transport
A process in which a cadmium ion is transported from one side of a membrane to the other by means of some agent such as a transporter or pore.
Identifier: GO:0070574
Synonyms: cadmium ion membrane transport; transmembrane cadmium transport
Parent terms: is a cadmium ion transport; is a monoatomic cation transmembrane transport
